mutating
Homo sapiens, Harmonizome dataset GeneRIF Biological Term Annotations

Set type: biological term
Association: gene-biological term associations from literature-supported statements describing functions of genes
Measurement: association by literature curation

Genes (28):
ACAT1, PTK2, NEIL1, CXCL12, IL10, ME1, CLCN5, TFRC, TRPM8, SPIB, TOR1A, SCNN1G, BMP1, IFNGR2, TP53, YARS1, OAZ1, CARTPT, CANT1, BCL2, JUN, CCR6, FGF10, TPP1, SLC5A4,
SNAP29, TRDMT1, TRAK1
